Gene list: abnormal retinal rod bipolar cell morphology
Species: Mus musculus (genes given as human orthologs)
Database: Harmonizome dataset MPO Gene-Phenotype Associations
Description: any structural anomaly of the bipolar cells that function in low light and transmit signals only through amacrine cells (Mammalian Phenotype Ontology, MP_0006074)
Link: http://www.informatics.jax.org/searches/Phat.cgi?id=MP:0006074
Set type: phenotype
Association: gene-phenotype associations from phenotyping studies of knockout mice
Measurement: association by various assays depending on phenotype

Genes (16):
- ATOH7 (atonal bHLH transcription factor 7)
- BHLHE23 (basic helix-loop-helix family member e23)
- CABP4 (calcium binding protein 4)
- CACNA1F (calcium voltage-gated channel subunit alpha1 F)
- CFH (complement factor H)
- CNGB1 (cyclic nucleotide gated channel subunit beta 1)
- CRX (cone-rod homeobox)
- DAB1 (DAB adaptor protein 1)
- DSCAML1 (DS cell adhesion molecule like 1)
- FAT3 (FAT atypical cadherin 3)
- GNB3 (G protein subunit beta 3)
- RELN (reelin)
- SLC4A3 (solute carrier family 4 member 3)
- SSTR1 (somatostatin receptor 1)
- SSTR2 (somatostatin receptor 2)
- TLR4 (toll like receptor 4)
